mixed connective tissue disease
Xenopus laevis, Alliance of Genome Resources disease annotations

A collagen disease that is considered an overlap of three diseases, systemic lupus erythematosus, scleroderma, and polymyositis with very high titers of circulating antinuclear antibody to a ribonucleoprotein antigen.

Identifier: DOID:3492
Synonyms: connective tissue disease overlap syndrome; MCTD; mixed collagen vascular disease; Sharp Syndrome
Parent terms: is a autoimmune disease of musculoskeletal system; is a syndrome; is a primary immunodeficiency disease; is a collagen disease
Evidence codes: IEA electronic annotation

Associated genes (10):
- fas.S (Fas cell surface death receptor S homeolog): marker via orthology, IEA based on FAS (Hsa)
- fbn1.L (fibrillin 1 L homeolog): implicated via orthology, IEA based on FBN1 (Hsa)
- fbn1.S (fibrillin 1 S homeolog): implicated via orthology, IEA based on FBN1 (Hsa)
- ifng.L (interferon gamma L homeolog): marker via orthology, IEA based on IFNG (Hsa)
- ifng.S (interferon gamma S homeolog): marker via orthology, IEA based on IFNG (Hsa)
- snrpb.L (small nuclear ribonucleoprotein polypeptides B and B1 L homeolog): implicated via orthology, IEA based on SNRPB (Hsa)
- snrpb.S (small nuclear ribonucleoprotein polypeptides B and B1 S homeolog): implicated via orthology, IEA based on SNRPB (Hsa)
- snrpc.S (small nuclear ribonucleoprotein polypeptide C S homeolog): implicated via orthology, IEA based on SNRPC (Hsa)
- tnf.L (tumor necrosis factor L homeolog): marker via orthology, IEA based on TNF (Hsa)
- tnf.S (tumor necrosis factor S homeolog): marker via orthology, IEA based on TNF (Hsa)
